Relations of Homo sapiens SNORA74B in curated interaction databases, through Pathway Commons

SNORA74B interacts with RNU1-1 (IntAct) [PMID 27184079]; SHMT2 (BioGRID) [PMID 22658674].